Rnaseh2a
Mus musculus, miEAA, miRTarBase mature

microRNAs (2):
- mmu-miR-139-5p
- mmu-miR-187-3p
